# mastocytosis

Organism: Caenorhabditis elegans
Source: Alliance of Genome Resources disease annotations
Evidence codes: IEA electronic annotation

A heterogenous group of disorders characterized by the abnormal increase of MAST CELLS in only the skin (MASTOCYTOSIS, CUTANEOUS), in extracutaneous tissues involving multiple organs (MASTOCYTOSIS, SYSTEMIC), or in solid tumors (MASTOCYTOMA).

Associated genes (3):
- ver-4 (Tyrosine-protein kinase receptor ver-4): implicated via orthology, IEA based on Kit (Mmu)
- F59F5.3 (Protein kinase domain-containing protein): implicated via orthology, IEA based on KIT (Hsa)
- ver-1 (Protein ver-1): implicated via orthology, IEA based on Kit (Mmu)

Identifier: DOID:350
Synonyms: Mast Cell Disease; Mast-Cell Diseases; mast cell hyperplasia; Mastocytoses
Parent terms: is a skin disease; is a Connective Tissue Neoplasms; is a leukocyte disease
